# positive regulation of double-strand break repair via homologous recombination

Organism: Schizosaccharomyces pombe
Source: Gene Ontology annotations
Aspect: biological process
Evidence codes: IMP mutant phenotype

Any process that activates or increases the frequency, rate or extent of double-strand break repair via homologous recombination.

Genes annotated directly (1):
- dsk1 (SR protein-specific kinase Dsk1): involved in, IMP PMID:39789818

Identifier: GO:1905168
Synonyms: positive regulation of HDR; positive regulation of homologous recombinational repair; positive regulation of homology-directed repair; positive regulation of HRR; positive regulation of Rad51-dependent recombinational repair; positive regulation of Rhp51-dependent recombinational repair
Parent terms: is a regulation of double-strand break repair via homologous recombination; is a positive regulation of DNA recombination; is a positive regulation of double-strand break repair
Regulates: positively regulates double-strand break repair via homologous recombination
